Organism: Homo sapiens
Source: Rat Genome Database disease ontology annotations
Evidence codes: EXP inferred from experiment; IAGP association of genotype and phenotype

Genes annotated directly (1):
- MPZ (myelin protein zero): EXP from CTD; IAGP from OMIM; IAGP from ClinVar PMID:10071056; 8 more

Disease: Charcot-Marie-Tooth disease type 2I
A Charcot-Marie-Tooth disease type 2 that has material basis in heterozygous mutation in the myelin protein-zero gene (MPZ) on chromosome 1q23.
Identifier: DOID:0110158
Synonyms: Charcot-Marie-Tooth disease, axonal, autosomal dominant, type 2I; Charcot-Marie-Tooth disease, axonal, type 2I; Charcot-Marie-Tooth neuropathy, axonal, type 2I; Charcot-Marie-Tooth neuropathy, type 2I; CMT 2I; CMT2I
Parent terms: is a Charcot-Marie-Tooth disease type 2; is a autosomal dominant disease
